Organism: Homo sapiens
Source: Harmonizome dataset HuGE Navigator Gene-Phenotype Associations
Set type: phenotype
Association: gene-phenotype associations by automated GWAS curation
Measurement: genetic association by text-mining

Genes (59):
- ADORA2A (adenosine A2a receptor)
- AKT1 (AKT serine/threonine kinase 1)
- ARRB2 (arrestin beta 2)
- BDNF (brain derived neurotrophic factor)
- CARTPT (CART prepropeptide)
- CHRNA4 (cholinergic receptor nicotinic alpha 4 subunit)
- CHRNB2 (cholinergic receptor nicotinic beta 2 subunit)
- COMT (catechol-O-methyltransferase)
- CSNK1E (casein kinase 1 epsilon)
- CYP2D6 (cytochrome P450 family 2 subfamily D member 6 (gene/pseudogene))
- DISC1 (DISC1 scaffold protein)
- DRD2 (dopamine receptor D2)
- DRD3 (dopamine receptor D3)
- DRD4 (dopamine receptor D4)
- DRP2 (dystrophin related protein 2)
- DTNBP1 (dystrobrevin binding protein 1)
- ESR1 (estrogen receptor 1)
- FAAH (fatty acid amide hydrolase)
- GABRA1 (gamma-aminobutyric acid type A receptor subunit alpha1)
- GABRG2 (gamma-aminobutyric acid type A receptor subunit gamma2)
- GCLM (glutamate-cysteine ligase modifier subunit)
- GDNF (glial cell derived neurotrophic factor)
- GHRL (ghrelin and obestatin prepropeptide)
- GHSR (growth hormone secretagogue receptor)
- GPX1 (glutathione peroxidase 1)
- GRM2 (glutamate metabotropic receptor 2)
- GSK3B (glycogen synthase kinase 3 beta)
- GSTA1 (glutathione S-transferase alpha 1)
- GSTM1 (glutathione S-transferase mu 1)
- GSTO1 (glutathione S-transferase omega 1)
- GSTP1 (glutathione S-transferase pi 1)
- GSTT1 (glutathione S-transferase theta 1)
- GSTT2 (glutathione S-transferase theta 2 (gene/pseudogene))
- HTR1A (5-hydroxytryptamine receptor 1A)
- HTR2A (5-hydroxytryptamine receptor 2A)
- HTR6 (5-hydroxytryptamine receptor 6)
- MGAT1 (alpha-1,3-mannosyl-glycoprotein 2-beta-N-acetylglucosaminyltransferase)
- NPY (neuropeptide Y)
- NPY1R (neuropeptide Y receptor Y1)
- NRG1 (neuregulin 1)
- OPRM1 (opioid receptor mu 1)
- PAWR (pro-apoptotic WT1 regulator)
- PDYN (prodynorphin)
- PI4KA (phosphatidylinositol 4-kinase alpha)
- PICK1 (protein interacting with PRKCA 1)
- PLAT (plasminogen activator, tissue type)
- PPP3CC (protein phosphatase 3 catalytic subunit gamma)
- PROKR2 (prokineticin receptor 2)
- SIGMAR1 (sigma receptor chaperone 1)
- SLC22A3 (solute carrier family 22 member 3)
- SLC6A3 (solute carrier family 6 member 3)
- SLC6A4 (solute carrier family 6 member 4)
- SLC6A9 (solute carrier family 6 member 9)
- SNCA (synuclein alpha)
- SOD2 (superoxide dismutase 2)
- TNF (tumor necrosis factor)
- TNFRSF1A (TNF receptor superfamily member 1A)
- TSNAX (translin associated factor X)
- XBP1 (X-box binding protein 1)

Gene list: Amphetamine-Related Disorders
